Organism: Drosophila melanogaster
Source: FlyEnrichr library GO Biological Process 2018
Set type: genes annotated to a Gene Ontology biological process

Genes (16):
- Cul3 (Cullin 3)
- Cyt-c-d (Cytochrome c distal)
- Dark (Death-associated APAF1-related killer)
- Dredd (Death related ced-3/Nedd2-like caspase)
- Dronc (Death regulator Nedd2-like caspase)
- Fadd (Fas-associated death domain)
- IFT57 (Intraflagellar transport 57)
- klhl10 (kelch like family member 10)
- lok (loki)
- Mdh2 (Malate dehydrogenase 2)
- MED24 (Mediator complex subunit 24)
- ntc (nutcracker)
- p53 (p53)
- RnrL (Ribonucleoside diphosphate reductase large subunit)
- RnrS (Ribonucleoside diphosphate reductase small subunit)
- Roc1b (Regulator of cullins 1b)

Gene list: activation of cysteine-type endopeptidase activity involved in apoptotic process (GO:0006919)
